Organism: Homo sapiens
Source: Probes & Drugs

Targets (7):
- CAPN1 (calpain 1): biochemical pActivity 4.8
- CAPN2 (calpain 2): inhibitor; biochemical pActivity 5.75
- CTSG (cathepsin G): inhibitor; biochemical pActivity 5.96; cellular pActivity 5.96
- CTSB (cathepsin B): biochemical pActivity 4.84
- LMNA (lamin A/C): biochemical pActivity 6.35
- CTSL (cathepsin L): biochemical pActivity 6.54
- TGR: biochemical pActivity 4.4

Compound: ALOXISTATIN
